Organism: Drosophila melanogaster
Source: Gene Ontology annotations
Aspect: cellular component
Evidence codes: IBA biological aspect of ancestor; IMP mutant phenotype; ISS sequence or structural similarity

Genes annotated directly (4):
- Nup62 (Nucleoporin 62kD): part of, ISS; IBA
- Nup35 (Nucleoporin 35kDa): part of, ISS; IBA
- Nup153 (Nucleoporin 153kD): part of, IMP PMID:17682050
- Nup98-96 (Nucleoporin 98-96kD): part of, ISS

Genes annotated directly: part of, IBA (4):
- Ntf-2 (Nuclear transport factor-2)
- Ntf-2r (Nuclear transport factor-2-related)
- Nup54 (Nucleoporin 54kD)
- Nxt1 (NTF2-related export protein 1)

GO term: nuclear pore central transport channel
The central substructure of the nuclear pore complex (NPC), through which nucleocytoplasmic transport of RNAs, proteins and small molecules occurs. The central transport channel is filled with FG-nucleoporins, which form a selective barrier and provide a series of binding sites for transporter proteins. Characterized S. cerevisiae FG-nucleoporins include Nup159p, Nup145Np, Nup116p, Nup100p, Nsp1p, Nup57p, Nup49p, Nup42p, Nup53p, Nup59p/Asm4p, Nup60p and Nup1. Characterized vertebrate FG-nucleoporins include Nup214, Nup98, Nup62, Nup54, Nup58/45, NLP1, and Nup153.
Identifier: GO:0044613
Synonyms: nuclear pore central channel; nuclear pore central plug; nuclear pore transport channel
Parent terms: is a nuclear protein-containing complex; part of nuclear pore
